Set: Osteoarthritis, Hip
Species: Homo sapiens
Database: Harmonizome dataset CTD Gene-Disease Associations
Link: http://ctdbase.org/detail.go?type=disease&acc=MESH:D015207
Set type: disease
Association: gene-disease associations by manual literature curation
Measurement: association by literature curation

Genes (9):
- SELL (selectin L)
- SLC22A11 (solute carrier family 22 member 11)
- SLC22A9 (solute carrier family 22 member 9)
- SLC22A7 (solute carrier family 22 member 7)
- UGT1A3 (UDP glucuronosyltransferase family 1 member A3)
- SLC22A6 (solute carrier family 22 member 6)
- CCND1 (cyclin D1)
- PTGS1 (prostaglandin-endoperoxide synthase 1)
- CYP2C9 (cytochrome P450 family 2 subfamily C member 9)
